Organism: Mus musculus
Source: miEAA, miRTarBase mature

microRNAs (1):
- mmu-miR-324-3p

microRNA set: Garnl3
